# Ncor2 (nuclear receptor co-repressor 2) (part 5 of 5)

Organism: Mus musculus
Source: TFLink, small- and large-scale evidence

Targets, continued:
Snhg11, Snhg16, Snip1, Snn, Snph, Snrk, Snrnp200, Snrnp25, Snrnp27, Snrnp35, Snrnp40, Snrnp48, Snrnp70, Snrpa, Snrpa1, Snrpb, Snrpb2, Snrpc, Snrpd1, Snrpd2, Snrpd3, Snrpe, Snrpf, Snrpg, Snrpn,
Snta1, Sntb1, Sntb2, Sntg1, Sntg2, Snu13, Snupn, Snurf, Snw1, Snx1, Snx10, Snx11, Snx12, Snx13, Snx14, Snx15, Snx16, Snx17, Snx18, Snx19, Snx2, Snx20, Snx21, Snx22, Snx24,
Snx25, Snx27, Snx29, Snx3, Snx30, Snx32, Snx33, Snx4, Snx5, Snx6, Snx7, Snx8, Snx9, Soat1, Soat2, Sobp, Socs1, Socs2, Socs3, Socs4, Socs5, Socs6, Socs7, Sod1, Sod2,
Son, Sorbs2, Sorbs3, Sorcs1, Sorcs2, Sorcs3, Sord, Sorl1, Sort1, Sos1, Sos2, Sostdc1, Sowaha, Sowahb, Sowahc, Sox1, Sox11, Sox12, Sox13, Sox14, Sox15, Sox17, Sox18, Sox21, Sox30,
Sox4, Sox5, Sox6, Sox7, Sox8, Sox9, Sp1, Sp100, Sp2, Sp3, Sp4, Sp5, Sp7, Sp8, Sp9, Spa17, Spaca6, Spaca9, Spag1, Spag17, Spag4, Spag5, Spag6, Spag7, Spag8,
Spag9, Sparc, Sparcl1, Spart, Spast, Spata1, Spata13, Spata17, Spata18, Spata2, Spata20, Spata22, Spata24, Spata25, Spata2l, Spata3, Spata31d1a, Spata31d1b, Spata31d1e, Spata31e2, Spata32, Spata33, Spata4, Spata45, Spata6,
Spata6l, Spata7, Spats1, Spats2, Spats2l, Spc24, Spc25, Spcs1, Spcs2, Spcs3, Spdef, Spdl1, Spdya, Spdye4b, Specc1, Specc1l, Spef1, Spef1l, Spef2, Speg, Spem1, Spem2, Spg11, Spg21, Spg7,
Sphk1, Sphk2, Spice1, Spin1, Spin2c, Spin4, Spindoc, Spink10, Spink13, Spink6, Spint2, Spire1, Spire2, Spmap2, Spmap2l, Spmip2, Spmip6, Spmip7, Spmip9, Spns1, Spns2, Spo11, Spock1, Spock2, Spock3,
Spon1, Spon2, Spop, Spopl, Spout1, Spp1, Spp2, Sppl2a, Sppl2b, Sppl3, Spr, Spred1, Spred2, Spred3, Spring1, Sprr1a, Sprtn, Spry1, Spry2, Spry4, Spryd3, Spryd4, Spryd7, Spsb1, Spsb2,
Spsb3, Spsb4, Sptan1, Sptb, Sptbn1, Sptbn2, Sptbn4, Sptlc1, Sptlc2, Sptssa, Sptssb, Spty2d1, Sqle, Sqor, Sqstm1, Sra1, Srbd1, Src, Srcap, Srcin1, Srd5a1, Srd5a3, Srebf1, Srebf2, Srek1ip1,
Srf, Srfbp1, Srgap1, Srgap2, Srgap3, Srgn, Sri, Srl, Srm, Srms, Srp14, Srp19, Srp68, Srp72, Srp9, Srpk1, Srpk2, Srpra, Srprb, Srr, Srrd, Srrm1, Srrm2, Srrm3, Srrm4,
Srrt, Srsf1, Srsf10, Srsf11, Srsf12, Srsf2, Srsf3, Srsf4, Srsf5, Srsf6, Srsf7, Srsf9, Srxn1, Ss18, Ss18l1, Ss18l2, Ssb, Ssbp1, Ssbp2, Ssbp3, Ssbp4, Ssc4d, Ssc5d, Ssh1, Ssh2,
Ssh3, Ssmem1, Ssna1, Sspn, Sspo, Ssr1, Ssr2, Ssr3, Ssr4, Ssrp1, Sst, Sstr2, Sstr3, Sstr4, Ssu72, Ssx2ip, St13, St18, St3gal2, St3gal3, St3gal4, St3gal5, St3gal6, St6gal1, St6gal2,
St6galnac2, St6galnac3, St6galnac4, St6galnac5, St6galnac6, St7, St7l, St8sia1, St8sia2, St8sia3, St8sia4, St8sia5, St8sia6, Stab1, Stab2, Stac, Stac2, Stag1, Stag2, Stag3, Stam, Stam2, Stambp, Stambpl1, Stap1,
Stap2, Stard10, Stard13, Stard3, Stard3nl, Stard4, Stard5, Stard6, Stard7, Stard8, Stard9, Stat3, Stat5a, Stat5b, Stat6, Stau1, Stau2, Stbd1, Stc1, Stc2, Steap1, Steap2, Steap3, Steap4, Stil,
Stim1, Stim2, Stimate, Sting1, Stip1, Stk10, Stk11, Stk11ip, Stk16, Stk17b, Stk24, Stk25, Stk3, Stk31, Stk32b, Stk32c, Stk33, Stk35, Stk36, Stk38, Stk38l, Stk39, Stk4, Stk40, Stkld1,
Stmn1, Stmn2, Stmn3, Stmn4, Stn1, Stom, Stoml1, Stoml2, Ston1, Ston2, Stox1, Stox2, Stpg1, Stpg2, Stpg4, Stra6, Stra6l, Strada, Stradb, Strap, Strbp, Strip1, Strip2, Strn3, Strn4,
Stt3a, Stt3b, Stub1, Stum, Stx11, Stx12, Stx16, Stx17, Stx18, Stx1a, Stx1b, Stx2, Stx3, Stx4a, Stx5a, Stx6, Stx7, Stx8, Stxbp1, Stxbp2, Stxbp3, Stxbp4, Stxbp5, Stxbp5l, Stxbp6,
Styk1, Styx, Styxl1, Styxl2, Sub1, Sucla2, Suclg1, Sucnr1, Suco, Suds3, Sufu, Sugct, Sugp1, Sugp2, Sugt1, Sulf1, Sulf2, Sult1a1, Sult1b1, Sult1d1, Sult2a4, Sult2a7, Sult2a8, Sult2b1, Sult4a1,
Sult5a1, Sumf1, Sumf2, Sumo1, Sumo2, Sumo3, Sun1, Sun2, Sun3, Suox, Supt16, Supt20, Supt3, Supt4a, Supt5, Supt6, Supt7l, Supv3l1, Surf1, Surf2, Surf4, Surf6, Susd1, Susd3, Susd4,
Susd6, Suv39h1, Suv39h2, Suz12, Sv2a, Sv2b, Sv2c, Sval2, Svbp, Svil, Svip, Svop, Svopl, Swap70, Swi5, Swsap1, Swt1, Syap1, Sybu, Syce2, Sycp2l, Syde1, Syde2, Syf2, Syk,
Sympk, Syn1, Syn2, Syn3, Syncrip, Syndig1, Syndig1l, Syne1, Syne2, Syne3, Syne4, Syngap1, Syngr1, Syngr2, Syngr3, Syngr4, Synj1, Synj2, Synj2bp, Synm, Synpo, Synpo2, Synpr, Synrg, Syp,
Sypl1, Sypl2, Sys1, Syt1, Syt10, Syt11, Syt12, Syt13, Syt14, Syt16, Syt17, Syt2, Syt3, Syt4, Syt5, Syt6, Syt7, Syt8, Syt9, Sytl1, Sytl2, Syvn1, Szrd1, Szt2, Taar2,
Taar3, Taar4, Taar6, Tab1, Tab2, Tab3, Tac1, Tacc1, Tacc2, Tacc3, Taco1, Tacr1, Tada1, Tada2a, Tada2b, Tada3, Taf1, Taf10, Taf11, Taf12, Taf13, Taf15, Taf1a, Taf1b, Taf1c,
Taf1d, Taf3, Taf4, Taf4b, Taf5, Taf5l, Taf6, Taf6l, Taf7, Taf8, Taf9, Taf9b, Tafa1, Tafa2, Tafa5, Tagap, Tagap1, Tagln, Tagln2, Tagln3, Tal1, Tal2, Taldo1, Tamalin, Tamm41,
Tanc1, Tanc2, Tango2, Tango6, Tank, Taok1, Taok2, Taok3, Tap1, Tap2, Tapbp, Tapbpl, Tapt1, Tarbp1, Tarbp2, Tardbp, Tarm1, Tars1, Tars2, Tars3, Tas1r1, Tas1r3, Tas2r102, Tas2r106, Tasl2,
Tasor, Tasor2, Tasp1, Tat, Tatdn1, Tatdn2, Tatdn3, Tax1bp1, Tax1bp3, Taz, Tbc1d1, Tbc1d10a, Tbc1d10b, Tbc1d10c, Tbc1d12, Tbc1d13, Tbc1d14, Tbc1d15, Tbc1d16, Tbc1d17, Tbc1d19, Tbc1d2, Tbc1d20, Tbc1d22a, Tbc1d22b,
Tbc1d23, Tbc1d24, Tbc1d25, Tbc1d2b, Tbc1d30, Tbc1d31, Tbc1d32, Tbc1d4, Tbc1d5, Tbc1d7, Tbc1d8, Tbc1d8b, Tbc1d9, Tbc1d9b, Tbca, Tbcb, Tbcc, Tbccd1, Tbcd, Tbce, Tbcel, Tbck, Tbk1, Tbkbp1, Tbl1x,
Tbl1xr1, Tbl2, Tbl3, Tbp, Tbpl1, Tbr1, Tbrg1, Tbrg4, Tbx15, Tbx18, Tbx2, Tbx20, Tbx3, Tbx6, Tbxa2r, Tbxas1, Tc2n, Tcaf1, Tcaf2, Tcaim, Tcam1, Tcea1, Tcea2, Tcea3, Tceal1,
Tceal3, Tceal5, Tceal8, Tceal9, Tceanc, Tceanc2, Tcerg1, Tcerg1l, Tcf12, Tcf19, Tcf20, Tcf25, Tcf3, Tcf4, Tcf7, Tcf7l2, Tchp, Tcim, Tcirg1, Tcn2, Tcof1, Tcp1, Tcp11, Tcp11l1, Tcp11l2,
Tcta, Tcte2, Tctn1, Tctn3, Tdg, Tdh, Tdo2, Tdp1, Tdp2, Tdrd1, Tdrd3, Tdrd5, Tdrd7, Tdrd9, Tdrkh, Tdrp, Tead3, Tec, Tecpr1, Tecpr2, Tecr, Tecrl, Tedc1, Tedc2, Teddm2,
Tef, Tefm, Tek, Tekt1, Tekt2, Tekt5, Tektl1, Telo2, Ten1, Tenm1, Tenm2, Tenm3, Tenm4, Tent2, Tent4a, Tent4b, Tent5a, Tent5b, Tent5c, Tent5d, Tep1, Tepsin, Terb1, Terf1, Terf2,
Terf2ip, Tert, Tes, Tesc, Tesk1, Tesk2, Tesmin, Tet1, Tet2, Tet3, Tex10, Tex12, Tex14, Tex15, Tex2, Tex22, Tex26, Tex261, Tex264, Tex29, Tex30, Tex9, Tfam, Tfap2c, Tfap2d,
Tfap4, Tfb1m, Tfb2m, Tfcp2, Tfcp2l1, Tfdp1, Tfdp2, Tfe3, Tfeb, Tfec, Tfg, Tfip11, Tfpi2, Tfpt, Tfr2, Tfrc, Tg, Tgds, Tgfa, Tgfb1, Tgfb1i1, Tgfb2, Tgfb3, Tgfbr1, Tgfbr2,
Tgfbr3, Tgfbr3l, Tgfbrap1, Tgif1, Tgif2, Tgm1, Tgm2, Tgoln1, Tgs1, Tha1, Thada, Thap1, Thap11, Thap12, Thap2, Thap3, Thap4, Thap7, Thbd, Thbs1, Thbs3, Thbs4, Them4, Them6, Them7,
Themis3, Thg1l, Thnsl1, Thoc1, Thoc2, Thoc2l, Thoc3, Thoc6, Thoc7, Thop1, Thpo, Thra, Thrap3, Thrb, Thrsp, Thsd1, Thsd4, Thsd7a, Thsd7b, Thtpa, Thumpd1, Thumpd2, Thumpd3, Thy1, Thyn1,
Tia1, Tial1, Tiam1, Tiam2, Ticam1, Ticam2, Ticrr, Tie1, Tifa, Tifab, Tigar, Tigd2, Tigd3, Tigd5, Timcc, Timd2, Timeless, Timm10, Timm10b, Timm13, Timm17a, Timm17b, Timm21, Timm22, Timm23,
Timm44, Timm50, Timm8a1, Timm8b, Timm9, Timmdc1, Timp2, Timp3, Timp4, Tinf2, Tiparp, Tipin, Tiprl, Tirap, Tjap1, Tjp1, Tjp2, Tjp3, Tk1, Tk2, Tkfc, Tkt, Tlcd1, Tlcd2, Tlcd3a,
Tlcd3b, Tlcd4, Tlcd5, Tle1, Tle2, Tle3, Tle4, Tle5, Tle6, Tlk1, Tlk2, Tll1, Tll2, Tln1, Tlnrd1, Tlr1, Tlr11, Tlr12, Tlr2, Tlr3, Tlr4, Tlr5, Tlr6, Tlr7, Tlr8,
Tlr9, Tlx2, Tlx3, Tm2d1, Tm2d2, Tm2d3, Tm4sf1, Tm4sf4, Tm6sf1, Tm6sf2, Tm7sf2, Tm7sf3, Tm9sf1, Tm9sf2, Tm9sf3, Tm9sf4, Tma16, Tma7, Tmbim1, Tmbim4, Tmbim6, Tmc1, Tmc3, Tmc5, Tmc6,
Tmc7, Tmc8, Tmcc1, Tmcc2, Tmcc3, Tmco1, Tmco4, Tmco6, Tmed1, Tmed10, Tmed2, Tmed3, Tmed4, Tmed5, Tmed7, Tmed8, Tmed9, Tmeff1, Tmeff2, Tmem100, Tmem101, Tmem102, Tmem106a, Tmem106b, Tmem106c,
Tmem107, Tmem108, Tmem109, Tmem11, Tmem115, Tmem116, Tmem117, Tmem119, Tmem120a, Tmem120b, Tmem121, Tmem121b, Tmem123, Tmem125, Tmem126a, Tmem126b, Tmem127, Tmem128, Tmem129, Tmem130, Tmem131, Tmem131l, Tmem132a, Tmem132b, Tmem132d,
Tmem132e, Tmem135, Tmem138, Tmem140, Tmem141, Tmem143, Tmem144, Tmem145, Tmem147, Tmem14a, Tmem14c, Tmem150a, Tmem150c, Tmem151a, Tmem151b, Tmem154, Tmem156, Tmem158, Tmem160, Tmem161a, Tmem161b, Tmem163, Tmem164, Tmem165, Tmem167,
Tmem167b, Tmem168, Tmem169, Tmem170, Tmem170b, Tmem171, Tmem175, Tmem176a, Tmem176b, Tmem177, Tmem178, Tmem178b, Tmem179, Tmem179b, Tmem18, Tmem181a, Tmem182, Tmem183a, Tmem184a, Tmem184b, Tmem184c, Tmem185a, Tmem185b, Tmem186, Tmem19,
Tmem191, Tmem192, Tmem198, Tmem198b, Tmem200a, Tmem200b, Tmem200c, Tmem201, Tmem203, Tmem204, Tmem205, Tmem208, Tmem209, Tmem210, Tmem214, Tmem216, Tmem217, Tmem218, Tmem219, Tmem220, Tmem222, Tmem223, Tmem229a, Tmem229b, Tmem230,
Tmem231, Tmem232, Tmem234, Tmem237, Tmem238, Tmem240, Tmem242, Tmem243, Tmem245, Tmem248, Tmem25, Tmem256, Tmem258, Tmem259, Tmem260, Tmem263, Tmem266, Tmem267, Tmem268, Tmem270, Tmem271rt, Tmem273, Tmem33, Tmem35a, Tmem35b,
Tmem38a, Tmem38b, Tmem39a, Tmem39b, Tmem41a, Tmem41b, Tmem42, Tmem43, Tmem44, Tmem47, Tmem50a, Tmem50b, Tmem51, Tmem53, Tmem59, Tmem59l, Tmem60, Tmem62, Tmem63a, Tmem63b, Tmem63c, Tmem64, Tmem65, Tmem67, Tmem68,
Tmem69, Tmem70, Tmem71, Tmem74, Tmem74b, Tmem79, Tmem80, Tmem81, Tmem82, Tmem86a, Tmem86b, Tmem87a, Tmem87b, Tmem88, Tmem89, Tmem8b, Tmem9, Tmem91, Tmem94, Tmem95, Tmem97, Tmem98, Tmem9b, Tmf1, Tmie,
Tmigd3, Tmod1, Tmod2, Tmod3, Tmpo, Tmppe, Tmprss11a, Tmprss11e, Tmprss2, Tmprss4, Tmprss5, Tmprss6, Tmprss7, Tmsb10, Tmsb15b1, Tmsb15l, Tmsb4x, Tmt1a, Tmt1b, Tmtc1, Tmtc2, Tmtc3, Tmtc4, Tmub1, Tmub2,
Tmx1, Tmx2, Tmx3, Tmx4, Tnc, Tnfaip1, Tnfaip2, Tnfaip3, Tnfaip6, Tnfaip8, Tnfaip8l1, Tnfaip8l2, Tnfaip8l3, Tnfrsf11a, Tnfrsf12a, Tnfrsf13b, Tnfrsf14, Tnfrsf17, Tnfrsf19, Tnfrsf1a, Tnfrsf1b, Tnfrsf21, Tnfrsf22, Tnfrsf23, Tnfrsf26,
Tnfrsf4, Tnfrsf9, Tnfsf10, Tnfsf12, Tnfsf13, Tnfsf13b, Tnfsf14, Tnfsf18, Tnfsf8, Tnfsf9, Tnik, Tnip1, Tnip2, Tnip3, Tnk2, Tnks, Tnks2, Tnn, Tnni2, Tnnt1, Tnpo1, Tnpo2, Tnpo3, Tnr, Tnrc18,
Tnrc6a, Tnrc6b, Tnrc6c, Tns1, Tns2, Tns3, Tob1, Tob2, Toe1, Togaram1, Togaram2, Tollip, Tom1, Tom1l1, Tom1l2, Tomm20, Tomm20l, Tomm22, Tomm34, Tomm40, Tomm40l, Tomm5, Tomm6, Tomm7, Tomm70a,
Tomt, Top1, Top1mt, Top2a, Top2b, Top3a, Top3b, Top6bl, Topbp1, Topors, Toporsl, Tor1a, Tor1aip1, Tor1aip2, Tor1b, Tor2a, Tor3a, Tor4a, Tox, Tox2, Tox3, Tox4, Tp63, Tpbg, Tpbgl,
Tpcn1, Tpcn2, Tpd52, Tpd52l1, Tpd52l2, Tpgs1, Tpgs2, Tph1, Tph2, Tpi1, Tpk1, Tpm1, Tpm2, Tpm3, Tpm4, Tpmt, Tpp1, Tpp2, Tppp, Tppp3, Tpr, Tpra1, Tprg1l, Tprkb, Tprn,
Tpsg1, Tpst1, Tpst2, Tpt1, Tpte, Tpx2, Tra2a, Tra2b, Trabd, Trabd2b, Tradd, Traf2, Traf3, Traf3ip2, Traf3ip3, Traf4, Traf5, Traf6, Traf7, Trafd1, Traip, Traj17, Traj21, Traj23, Traj58,
Trak1, Trak2, Tram1, Tram1l1, Tram2, Trank1, Trap1, Trappc1, Trappc10, Trappc11, Trappc12, Trappc13, Trappc14, Trappc2, Trappc2b, Trappc2l, Trappc3, Trappc3l, Trappc4, Trappc5, Trappc6a, Trappc6b, Trappc8, Trappc9, Trav12-2,
Trbv1, Trbv12-1, Trbv12-2, Trbv17, Trbv31, Trdmt1, Trdn, Trdv1, Treh, Trem1, Trem2, Trem3, Treml4, Trex1, Trf, Trgc3, Trgv6, Trhde, Trhr2, Triap1, Trib1, Trib2, Trib3, Tril, Trim11,
Trim12a, Trim12c, Trim13, Trim14, Trim16, Trim17, Trim2, Trim21, Trim23, Trim24, Trim25, Trim26, Trim27, Trim28, Trim3, Trim30a, Trim30b, Trim32, Trim34a, Trim35, Trim36, Trim37, Trim39, Trim41, Trim44,
Trim45, Trim46, Trim47, Trim56, Trim59, Trim6, Trim62, Trim65, Trim66, Trim67, Trim68, Trim69, Trim7, Trim71, Trim8, Trim80, Trim9, Trio, Triobp, Trip10, Trip11, Trip12, Trip13, Trip4, Trip6,
Triqk, Trir, Trit1, Trmo, Trmt1, Trmt10a, Trmt10b, Trmt10c, Trmt11, Trmt112, Trmt13, Trmt1l, Trmt2a, Trmt44, Trmt5, Trmt6, Trmt61a, Trmt9b, Trmu, Trnau1ap, Trnp1, Trnt1, Tro, Troap, Trp53,
Trp53bp1, Trp53bp2, Trp53i11, Trp53i13, Trp53inp1, Trp53inp2, Trp53rka, Trp53rkb, Trp73, Trpc1, Trpc3, Trpc4, Trpc4ap, Trpc7, Trpm2, Trpm3, Trpm4, Trpm5, Trpm7, Trpm8, Trps1, Trpt1, Trpv2, Trrap, Trub1,
Trub2, Tsacc, Tsc1, Tsc2, Tsc22d1, Tsc22d2, Tsc22d3, Tsc22d4, Tsen15, Tsen2, Tsen34, Tsen54, Tsfm, Tsg101, Tsga10, Tsga13, Tshr, Tshz1, Tshz2, Tshz3, Tsku, Tsn, Tsnax, Tsnaxip1, Tspan1,
Tspan11, Tspan12, Tspan13, Tspan14, Tspan15, Tspan17, Tspan18, Tspan2, Tspan3, Tspan31, Tspan33, Tspan4, Tspan5, Tspan6, Tspan7, Tspan8, Tspan9, Tspo, Tspoap1, Tspyl1, Tspyl2, Tspyl3, Tspyl4, Tspyl5, Tsr1,
Tsr2, Tsr3, Tssc4, Tssk2, Tssk3, Tssk6, Tst, Tstd1, Tstd2, Tstd3, Ttbk1, Ttbk2, Ttc1, Ttc12, Ttc13, Ttc14, Ttc16, Ttc17, Ttc19, Ttc21a, Ttc21b, Ttc22, Ttc23, Ttc24, Ttc27,
Ttc28, Ttc29, Ttc3, Ttc32, Ttc33, Ttc34, Ttc36, Ttc38, Ttc39a, Ttc39b, Ttc39c, Ttc39d, Ttc4, Ttc41, Ttc5, Ttc7, Ttc7b, Ttc8, Ttc9, Ttc9b, Ttc9c, Ttf1, Ttf2, Tti1, Tti2,
Ttk, Ttl, Ttll1, Ttll11, Ttll12, Ttll13, Ttll3, Ttll4, Ttll5, Ttll6, Ttll7, Ttll8, Ttll9, Ttn, Ttpa, Ttpal, Ttyh1, Ttyh2, Ttyh3, Tub, Tuba1a, Tuba1b, Tuba1c, Tuba3a, Tuba4a,
Tuba8, Tubb2a, Tubb2b, Tubb3, Tubb4a, Tubb4b, Tubb5, Tubb6, Tubd1, Tube1, Tubg1, Tubg2, Tubgcp2, Tubgcp3, Tubgcp4, Tubgcp5, Tubgcp6, Tufm, Tuft1, Tulp2, Tulp3, Tulp4, Tunar, Tusc1, Tusc2,
Tusc3, Tut1, Tut4, Tut7, Tvp23a, Tvp23b, Twf1, Twf2, Twnk, Twsg1, Txlna, Txlnb, Txlng, Txn1, Txn2, Txndc11, Txndc12, Txndc15, Txndc16, Txndc17, Txndc2, Txndc5, Txndc9, Txnip, Txnl1,
Txnl4a, Txnl4b, Txnrd1, Txnrd2, Txnrd3, Tymp, Tyms, Tyro3, Tyrobp, Tyrp1, Tysnd1, Tyw1, Tyw2, Tyw3, Tyw5, Tzmp1, U2af1, U2af1l4, U2af2, U2surp, U90926, Uaca, Uap1, Uap1l1, Uba1,
Uba2, Uba3, Uba5, Uba52, Uba6, Uba7, Ubac1, Ubac2, Ubald1, Ubald2, Ubap1, Ubap2, Ubap2l, Ubash3b, Ubb, Ubc, Ube2a, Ube2b, Ube2c, Ube2d1, Ube2d2a, Ube2d2b, Ube2d3, Ube2e1, Ube2e2,
Ube2e3, Ube2f, Ube2fb, Ube2g1, Ube2g2, Ube2h, Ube2i, Ube2j1, Ube2j2, Ube2k, Ube2l3, Ube2l6, Ube2m, Ube2n, Ube2o, Ube2q1, Ube2q2, Ube2ql1, Ube2r2, Ube2s, Ube2t, Ube2u, Ube2v1, Ube2v2, Ube2w,
Ube2z, Ube3a, Ube3b, Ube3c, Ube3d, Ube4a, Ube4b, Ubfd1, Ubiad1, Ubl3, Ubl4a, Ubl5, Ubl7, Ublcp1, Ubn1, Ubn2, Ubox5, Ubp1, Ubqln1, Ubqln2, Ubqln4, Ubr1, Ubr2, Ubr3, Ubr4,
Ubr5, Ubr7, Ubtd1, Ubtd2, Ubxn1, Ubxn10, Ubxn11, Ubxn2a, Ubxn2b, Ubxn4, Ubxn6, Ubxn7, Ubxn8, Uchl1, Uchl3, Uchl4, Uchl5, Uck1, Uck2, Uckl1, Ucma, Ucp2, Uevld, Ufc1, Ufd1,
Ufl1, Ufm1, Ufsp1, Ufsp2, Ugcg, Ugdh, Uggt1, Uggt2, Ugp2, Ugt1a1, Ugt1a5, Ugt1a6a, Ugt1a6b, Ugt1a9, Ugt2a3, Ugt2b1, Ugt2b34, Ugt2b35, Ugt2b36, Ugt2b37, Ugt2b5, Ugt3a1, Ugt3a2, Ugt8a, Uhmk1,
Uhrf1, Uhrf2, Uimc1, Ulk1, Ulk2, Ulk3, Ulk4, Umad1, Umps, Unc119, Unc119b, Unc13a, Unc13b, Unc13c, Unc13d, Unc45a, Unc45b, Unc50, Unc5a, Unc5b, Unc5c, Unc5d, Unc79, Unc80, Unc93b1,
Uncx, Ung, Unk, Unkl, Uox, Upb1, Upf1, Upf2, Upf3a, Upf3b, Upk1a, Upk2, Upk3a, Upp1, Upp2, Uprt, Uqcc1, Uqcc2, Uqcc3, Uqcc4, Uqcc5, Uqcc6, Uqcr10, Uqcr11, Uqcrb,
Uqcrc1, Uqcrc2, Uqcrfs1, Uqcrh, Uqcrq, Urad, Urah, Urb1, Urb2, Urgcp, Uri1, Urm1, Uroc1, Urod, Uros, Usb1, Use1, Usf1, Usf2, Usf3, Ush1g, Ush2a, Ushbp1, Uso1, Usp1,
Usp10, Usp11, Usp12, Usp13, Usp14, Usp15, Usp16, Usp18, Usp19, Usp2, Usp20, Usp21, Usp22, Usp24, Usp25, Usp27x, Usp28, Usp29, Usp3, Usp30, Usp31, Usp32, Usp33, Usp34, Usp35,
Usp36, Usp37, Usp38, Usp39, Usp4, Usp40, Usp42, Usp43, Usp44, Usp45, Usp46, Usp47, Usp48, Usp49, Usp5, Usp53, Usp54, Usp6nl, Usp8, Usp9x, Uspl1, Ust, Utp11, Utp14a, Utp14b,
Utp15, Utp18, Utp20, Utp23, Utp25, Utp3, Utp4, Utp6, Uty, Uvrag, Uvssa, Uxs1, Uxt, Vac14, Vamp1, Vamp2, Vamp3, Vamp4, Vamp8, Vangl1, Vangl2, Vapa, Vapb, Vars1, Vars2,
Vash1, Vash2, Vasn, Vasp, Vat1, Vat1l, Vav1, Vav2, Vav3, Vax1, Vax2, Vbp1, Vcam1, Vcan, Vcf1, Vcf2, Vcl, Vcp, Vcpip1, Vcpkmt, Vdac1, Vdac2, Vdac3, Vdr, Vegfa,
Vegfb, Vegfc, Vegfd, Veph1, Vezf1, Vezt, Vgf, Vgll2, Vgll3, Vgll4, Vhl, Vill, Vim, Vipas39, Vipr1, Virma, Vkorc1, Vkorc1l1, Vldlr, Vma12, Vma21, Vma22, Vmac, Vmn1r35, Vmn1r4,
Vmn1r8, Vmn1r9, Vmn2r120, Vmn2r85, Vmn2r88, Vmn2r9, Vmp1, Vnn3, Vopp1, Vpreb1a, Vpreb3, Vps11, Vps13a, Vps13b, Vps13c, Vps13d, Vps16, Vps18, Vps25, Vps26a, Vps26b, Vps26c, Vps28, Vps29, Vps33a,
Vps33b, Vps35, Vps35l, Vps36, Vps37a, Vps37b, Vps37c, Vps37d, Vps39, Vps41, Vps45, Vps4a, Vps4b, Vps50, Vps51, Vps52, Vps53, Vps54, Vps72, Vps8, Vps9d1, Vrk1, Vrk2, Vrk3, Vsig10,
Vsir, Vsnl1, Vstm2a, Vstm2b, Vstm2l, Vstm4, Vta1, Vti1a, Vti1b, Vtn, Vwa1, Vwa2, Vwa3a, Vwa3b, Vwa5a, Vwa5b1, Vwa5b2, Vwa8, Vwc2, Vwc2l, Vwce, Vwf, Vxn, Wac, Wapl,
Wars1, Wars2, Was, Wasf1, Wasf2, Wasf3, Washc1, Washc2, Washc3, Washc4, Washc5, Wasl, Wbp1, Wbp11, Wbp1l, Wbp2, Wbp4, Wdcp, Wdfy1, Wdfy2, Wdfy3, Wdfy4, Wdhd1, Wdpcp, Wdr1,
Wdr11, Wdr12, Wdr13, Wdr17, Wdr18, Wdr19, Wdr24, Wdr25, Wdr26, Wdr3, Wdr31, Wdr33, Wdr35, Wdr36, Wdr37, Wdr38, Wdr4, Wdr41, Wdr43, Wdr44, Wdr45, Wdr45b, Wdr46, Wdr47, Wdr48,
Wdr5, Wdr53, Wdr54, Wdr55, Wdr59, Wdr5b, Wdr6, Wdr62, Wdr7, Wdr70, Wdr73, Wdr74, Wdr75, Wdr76, Wdr77, Wdr81, Wdr82, Wdr83, Wdr83os, Wdr86, Wdr89, Wdr90, Wdr91, Wdr93, Wdr95,
Wdsub1, Wdtc1, Wee1, Wee2, Wfdc10, Wfdc17, Wfdc2, Wfdc3, Wfikkn2, Wfs1, Whamm, Whr1, Whrn, Wif1, Wipf1, Wipf2, Wipf3, Wipi1, Wipi2, Wiz, Wls, Wnk1, Wnk2, Wnk4, Wnt1,
Wnt10a, Wnt11, Wnt2, Wnt2b, Wnt4, Wnt5a, Wnt5b, Wnt6, Wnt7a, Wnt7b, Wnt9a, Wrap53, Wrap73, Wrn, Wrnip1, Wsb1, Wsb2, Wscd1, Wscd2, Wtap, Wtip, Wwc1, Wwc2, Wwox, Wwp1,
Wwp2, Wwtr1, Xab2, Xaf1, Xbp1, Xdh, Xiap, Xirp1, Xirp2, Xk, Xkr4, Xkr5, Xkr6, Xkr7, Xkr8, Xndc1, Xntrpc, Xpa, Xpc, Xpnpep1, Xpnpep3, Xpo1, Xpo4, Xpo5, Xpo6,
Xpo7, Xpot, Xpr1, Xrcc1, Xrcc2, Xrcc3, Xrcc4, Xrcc5, Xrcc6, Xrn1, Xrn2, Xrra1, Xtbd1, Xxylt1, Xylb, Xylt1, Xylt2, Yae1d1, Yaf2, Yap1, Yars1, Yars2, Ybx1, Ybx2, Ybx3,
Ydjc, Yeats2, Yeats4, Yes1, Yif1a, Yif1b, Yipf1, Yipf2, Yipf3, Yipf4, Yipf5, Yipf6, Yipf7, Yjefn3, Yju2, Yju2b, Ykt6, Ylpm1, Yme1l1, Yod1, Ypel1, Ypel2, Ypel3, Ypel4, Ypel5,
Yrdc, Ythdc1, Ythdc2, Ythdf1, Ythdf2, Ythdf3, Ywhab, Ywhae, Ywhag, Ywhah, Ywhaq, Ywhaz, Yy1, Yy2, Zbbx, Zbed3, Zbed4, Zbed6, Zbp1, Zbtb1, Zbtb10, Zbtb11, Zbtb12, Zbtb14, Zbtb16,
Zbtb17, Zbtb18, Zbtb2, Zbtb20, Zbtb21, Zbtb22, Zbtb24, Zbtb25, Zbtb26, Zbtb3, Zbtb32, Zbtb33, Zbtb34, Zbtb35, Zbtb37, Zbtb38, Zbtb39, Zbtb4, Zbtb40, Zbtb41, Zbtb42, Zbtb43, Zbtb44, Zbtb45, Zbtb46,
Zbtb47, Zbtb48, Zbtb49, Zbtb5, Zbtb6, Zbtb7a, Zbtb7b, Zbtb7c, Zbtb8b, Zbtb8os, Zbtb9, Zc2hc1a, Zc2hc1c, Zc3h10, Zc3h11a, Zc3h12a, Zc3h12b, Zc3h12c, Zc3h12d, Zc3h13, Zc3h14, Zc3h15, Zc3h18, Zc3h3, Zc3h4,
Zc3h6, Zc3h7a, Zc3h8, Zc3hav1, Zc3hav1l, Zc3hc1, Zc4h2, Zcchc10, Zcchc12, Zcchc14, Zcchc17, Zcchc18, Zcchc2, Zcchc24, Zcchc3, Zcchc4, Zcchc7, Zcchc8, Zcchc9, Zcrb1, Zcwpw1, Zdbf2, Zdhhc12, Zdhhc13, Zdhhc14,
Zdhhc16, Zdhhc17, Zdhhc18, Zdhhc2, Zdhhc20, Zdhhc21, Zdhhc22, Zdhhc23, Zdhhc24, Zdhhc3, Zdhhc4, Zdhhc5, Zdhhc6, Zdhhc7, Zdhhc8, Zdhhc9, Zeb1, Zeb2, Zer1, Zfand1, Zfand2a, Zfand2b, Zfand3, Zfand4, Zfand5,
Zfand6, Zfas1, Zfat, Zfc3h1, Zfhx2, Zfhx3, Zfhx4, Zfp1, Zfp1003, Zfp1006, Zfp101, Zfp105, Zfp106, Zfp11, Zfp110, Zfp111, Zfp112, Zfp113, Zfp114, Zfp119a, Zfp119b, Zfp12, Zfp120, Zfp128, Zfp13,
Zfp141, Zfp142, Zfp143, Zfp146, Zfp148, Zfp157, Zfp160, Zfp169, Zfp174, Zfp180, Zfp182, Zfp184, Zfp189, Zfp2, Zfp202, Zfp207, Zfp212, Zfp213, Zfp217, Zfp219, Zfp229, Zfp235, Zfp236, Zfp239, Zfp24,
Zfp248, Zfp251, Zfp26, Zfp260, Zfp263, Zfp266, Zfp267, Zfp27, Zfp273, Zfp275, Zfp276, Zfp277, Zfp28, Zfp280b, Zfp280c, Zfp280d, Zfp281, Zfp282, Zfp286, Zfp287, Zfp292, Zfp3, Zfp30, Zfp300, Zfp316,
Zfp318, Zfp319, Zfp322a, Zfp324, Zfp326, Zfp329, Zfp334, Zfp335, Zfp341, Zfp346, Zfp35, Zfp354a, Zfp354b, Zfp354c, Zfp358, Zfp36, Zfp362, Zfp365, Zfp367, Zfp369, Zfp36l1, Zfp36l2, Zfp37, Zfp382, Zfp383,
Zfp384, Zfp385a, Zfp385b, Zfp386, Zfp39, Zfp395, Zfp397, Zfp398, Zfp40, Zfp407, Zfp408, Zfp41, Zfp410, Zfp414, Zfp418, Zfp420, Zfp422, Zfp423, Zfp426, Zfp428, Zfp429, Zfp438, Zfp442, Zfp444, Zfp446,
Zfp449, Zfp451, Zfp454, Zfp455, Zfp456, Zfp457, Zfp458, Zfp459, Zfp46, Zfp462, Zfp467, Zfp472, Zfp473, Zfp493, Zfp503, Zfp507, Zfp51, Zfp511, Zfp512, Zfp512b, Zfp513, Zfp516, Zfp518a, Zfp518b, Zfp521,
Zfp523, Zfp524, Zfp526, Zfp532, Zfp536, Zfp54, Zfp541, Zfp551, Zfp553, Zfp558, Zfp560, Zfp563, Zfp566, Zfp568, Zfp57, Zfp574, Zfp575, Zfp579, Zfp58, Zfp580, Zfp583, Zfp592, Zfp593, Zfp595, Zfp597,
Zfp598, Zfp599, Zfp60, Zfp605, Zfp606, Zfp607b, Zfp608, Zfp609, Zfp61, Zfp612, Zfp617, Zfp618, Zfp619, Zfp62, Zfp622, Zfp623, Zfp628, Zfp629, Zfp637, Zfp638, Zfp639, Zfp64, Zfp641, Zfp644, Zfp646,
Zfp65, Zfp652, Zfp653, Zfp655, Zfp658, Zfp661, Zfp663, Zfp664, Zfp667, Zfp668, Zfp672, Zfp677, Zfp68, Zfp687, Zfp688, Zfp689, Zfp69, Zfp691, Zfp692, Zfp696, Zfp697, Zfp7, Zfp703, Zfp704, Zfp706,
Zfp707, Zfp708, Zfp709, Zfp710, Zfp711, Zfp712, Zfp715, Zfp719, Zfp729a, Zfp729b, Zfp738, Zfp74, Zfp740, Zfp746, Zfp747, Zfp747l1, Zfp748, Zfp750, Zfp759, Zfp760, Zfp763, Zfp764, Zfp764l1, Zfp768, Zfp770,
Zfp771, Zfp772, Zfp777, Zfp784, Zfp786, Zfp787, Zfp788, Zfp790, Zfp791, Zfp799, Zfp800, Zfp804a, Zfp804b, Zfp809, Zfp81, Zfp810, Zfp811, Zfp819, Zfp82, Zfp821, Zfp825, Zfp827, Zfp830, Zfp839, Zfp84,
Zfp846, Zfp85, Zfp850, Zfp853, Zfp865, Zfp866, Zfp867, Zfp868, Zfp87, Zfp871, Zfp872, Zfp874a, Zfp874b, Zfp879, Zfp882, Zfp9, Zfp90, Zfp91, Zfp93, Zfp933, Zfp935, Zfp937, Zfp938, Zfp94, Zfp940,
Zfp941, Zfp942, Zfp943, Zfp944, Zfp945, Zfp946, Zfp948, Zfp949, Zfp950, Zfp952, Zfp953, Zfp954, Zfp956, Zfp957, Zfp958, Zfp959, Zfp960, Zfp961, Zfp963, Zfp971, Zfp972, Zfp974, Zfp975, Zfp976, Zfp984,
Zfp994, Zfp995, Zfpl1, Zfpm1, Zfpm2, Zfr, Zfr2, Zfx, Zfyve1, Zfyve16, Zfyve19, Zfyve21, Zfyve26, Zfyve27, Zfyve28, Zfyve9, Zgpat, Zgrf1, Zhx1, Zhx2, Zhx3, Zic1, Zic3, Zic4, Zik1,
Zim1, Zkscan1, Zkscan14, Zkscan16, Zkscan17, Zkscan2, Zkscan3, Zkscan4, Zkscan5, Zkscan6, Zkscan8, Zmat1, Zmat2, Zmat3, Zmat4, Zmat5, Zmiz1, Zmiz2, Zmpste24, Zmym1, Zmym2, Zmym3, Zmym4, Zmym5, Zmym6,
Zmynd10, Zmynd11, Zmynd12, Zmynd19, Zmynd8, Znfx1, Zng1, Znhit1, Znhit2, Znhit3, Znhit6, Znrd2, Znrf1, Znrf2, Znrf3, Zpbp, Zpbp2, Zpr1, Zranb1, Zranb2, Zranb3, Zrsr2, Zrsr2-ps1, Zscan12, Zscan2,
Zscan20, Zscan21, Zscan22, Zscan25, Zscan26, Zscan29, Zswim1, Zswim2, Zswim3, Zswim4, Zswim5, Zswim6, Zswim7, Zswim8, Zswim9, Zup1, Zw10, Zwilch, Zwint, Zxdc, Zyg11a, Zyg11b, Zyx, Zzef1, Zzz3
